Disease: advanced sleep phase syndrome
Species: Rattus norvegicus
Database: Rat Genome Database disease ontology annotations
Description: A sleep disorder that involves an altered circadian rhythm resulting in falling asleep in early evening and awaking very early in the morning.
Identifier: DOID:0050628
Synonyms: circadian rhythm sleep disorders; disturbed nyctohemeral rhythm; disturbed nyctohemeral rhythms; familial advanced sleep-phase syndrome; non 24 hour sleep wake disorder; nonorganic sleep wake cycle disorders
Parent terms: is a autosomal dominant disease; is a sleep disorder; is a Dyssomnias; is a Chronobiology Disorders; is a Occupational Diseases
Child terms with annotated genes: advanced sleep phase syndrome 4 (1); advanced sleep phase syndrome 1 (3); advanced sleep phase syndrome 2 (1); advanced sleep phase syndrome 3 (1); delayed sleep phase syndrome (1)
Evidence codes: ISO sequence orthology

Genes annotated directly (7):
- Per2 (period circadian regulator 2): ISO PMID:11232563
- Aanat (aralkylamine N-acetyltransferase): ISO from CTD PMID:12736803; ISO PMID:12736803
- Bhlhe40 (basic helix-loop-helix family, member e40): ISO from CTD PMID:25395965
- Rorc (RAR-related orphan receptor C): ISO from CTD PMID:25395965
- Cry1 (cryptochrome circadian regulator 1): ISO from CTD
- Per3 (period circadian regulator 3): ISO PMID:11306557; ISO from ClinVar PMID:25741868
- Nfil3 (nuclear factor, interleukin 3 regulated): ISO from CTD PMID:25395965

Further genes annotated to more specific terms (2):
- Timeless (timeless circadian regulator)
- Csnk1d (casein kinase 1, delta)
